microRNA set: mir-185
Organism: Rattus norvegicus
Source: miEAA, miRBase Family precursor

microRNAs (1):
- rno-mir-185
